Gene list: HUT102 HAEMATOPOIETIC AND LYMPHOID TISSUE
Species: Homo sapiens
Database: Enrichr library Cancer Cell Line Encyclopedia
Set type: genes highly expressed in a cancer cell line relative to other lines
Resource: https://portals.broadinstitute.org/ccle/home

Genes (334):
ABCD2, ABI3, ACSM5, ADORA2A, ADPRH, AGBL2, AHI1, ANKRA2, ANKRD44, AOAH, APOBEC3F, APOL4, ASB2, ASB3, ATP8B4, BATF, BATF3, BLZF1, BTG2, C20orf204, C9ORF38, CAMK1, CCDC102A, CCL1, CCL17,
CCL22, CCL4, CCL5, CCND2, CCR1, CCR4, CCR5, CCR7, CD2, CD226, CD247, CD3D, CD3E, CD3G, CD4, CD5, CD52, CD6, CD7, CD80, CD86, CD96, CDC20B, CDH8, CDYL2,
CES4A, CFAP57, CFLAR, CISH, CLEC2D, CRACDL, CREM, CRTAM, CRYBB2, CSF2, CSF2RB, CSNK1G1, CST5, CTLA4, CXCL10, CYP19A1, CYP2C19, CYP7B1, CYTH4, CYTIP, DDIT4L, DEFB119, DENND1C, DMD, DMRT2,
DNAAF6, DNAI2, DOK2, DRC2, DUSP2, EBI3, EDARADD, EGR2, ENPP6, ETV7, FAM170A, FAM30A, FAM89B, FANK1, FGD3, FGFBP2, FLJ31104, FLT3LG, FMNL1, FNDC9, FRMD8, FURIN, GADD45G, GBP2, GBP4,
GBP5, GGTA1P, GIMAP6, GLI2, GNGT2, GNLY, GPR132, GPR15, GPR171, GPR174, GPR183, GPR34, GPR68, GPSM3, GRIN2A, GUSB, GVINP1, GZMA, GZMB, HAVCR2, HHIP, HLA-DOA, HLA-DPB1, HLA-DQA1, HMHB1,
HOPX, HTR2B, HUS1B, ICOS, IFNG, IGFLR1, IGSF9B, IKZF4, IL10RA, IL12RB1, IL13, IL15, IL17A, IL21R, IL26, IL2RA, IL2RB, IL32, IL3RA, IL5, IL9, ILDR1, ITGAL, ITGAX, ITGB2,
ITGB7, ITK, ITM2A, JAKMIP1, JAML, KCNA3, KCNAB2, KCTD17, KLHL4, KRT25, KRTAP4-3, KRTAP7-1, LAT, LCE1B, LDLRAD4, LHFPL3, LIN7A, LINC00158, LINC00184, LINC00515, LINC00905, LINC01588, LOC100128909, LOC100130502, LOC100192378,
LOC100498859, LOC100505725, LOC100505746, LOC100506108, LOC100506120, LOC100506219, LOC100506252, LOC100506312, LOC100506397, LOC100506459, LOC100506546, LOC100506622, LOC100506675, LOC100506733, LOC100507039, LOC100507162, LOC100507429, LOC100652912, LOC100653021, LOC144742, LOC146513, LOC286177, LOC646576, LOC728537, LRP2BP,
LRRN3, LSP1, LTA, MAP3K20-AS1, MCOLN2, MFSD6L, MIR155HG, MRGPRX1, MS4A6E, MSC, MYF6, MYO1G, NCDN, NHLH2, NKAPL, NKG7, NLRC3, NOP14-AS1, OLIG3, OR2W1, OR51M1, OR7A10, OSM, OTX1, P2RX7,
PATL2, PBX4, PEX5L, PEX5L-AS2, PI16, PIK3R5, PIK3R6, PIWIL2, PLA2G2E, PLK3, PMCH, POPDC2, POU3F1, PPM1M, PPP1R16B, PPP4R1L, PRDM1, PRR5, PSTPIP1, PTGER4, PTGIR, PTH, PTPRCAP, PYHIN1, RALGDS,
RASAL3, RBM19, RCAN2, RGS1, RGS6, RNF19B, RNF213, RRN3P2, RSPO1, RYR2, S1PR1, S1PR4, SAMD10, SAMD3, SCARNA17, SEMA4D, SH2D1A, SH3BP2, SIGLEC17P, SIM1, SIRAL2, SIX3, SLA, SLAMF1, SLC25A31,
SLC26A1, SLC6A4, SLC75A1, SLC9A9, SNAP25, SNAP47, SNX29, SOCS1, SPATA3, SPATA31D1, SSH1, SSTR3, STK10, STX11, SYTL3, TAGAP, TANK, TBC1D10C, TBX21, TFEB, THEMIS, TIPE2, TMEM140, TMEM163, TMEM217,
TMEM71, TNF, TNFRSF14, TNFRSF18, TNFRSF1B, TNFRSF4, TNFRSF8, TNFSF4, TNFSF8, TPRG1, TPTE2P6, TRAC, TRAF1, TRAF3IP3, TRAT1, TRAV12-2, TRAV13-1, TRBC2, TRERF1, TRIM69, TSGA10, TSHR, TTLL11, TYK2, UBASH3A,
UBQLN3, USP12, WAS, XCL1, XK, ZAP70, ZBTB32, ZDHHC14, ZDHHC18
